Organism: Homo sapiens
Source: Enrichr library Azimuth 2023
Set type: marker genes of a cell type
Resource: https://azimuth.hubmapconsortium.org/

Genes (9):
- FTL (ferritin light chain)
- IQGAP2 (IQ motif containing GTPase activating protein 2)
- LGMN (legumain)
- CD163L1 (CD163 molecule like 1)
- MRC1 (mannose receptor C-type 1)
- RBPJ (recombination signal binding protein for immunoglobulin kappa J region)
- FRMD4B (FERM domain containing 4B)
- CYBB (cytochrome b-245 beta chain)
- SCN9A (sodium voltage-gated channel alpha subunit 9)

Gene list: Adipose-L1-Macrophage
